Organism: Danio rerio
Source: Gene Ontology annotations
Aspect: biological process
Evidence codes: IBA biological aspect of ancestor

Genes annotated directly: involved in, IBA (14):
zgc:63587, septin12, septin3, septin2, septin8a, si:ch211-285c6.1, septin15, septin9b, si:dkey-88n24.11, si:ch211-282j17.13, septin5b, septin6, si:ch73-170d6.2, septin8b

Further genes annotated to more specific terms (34):
anln arl3b aurkb cep55l chmp4ba chmp4bb dchs1b fbxo5 iqgap2 jtb kif23 klhdc8b lzts2a lzts2b map9 mtmr3 mtmr4 nusap1 pdcd6ip rhocb rock1 rock2b rtkna rtknb snap25a
snx18a snx9a snx9b spast spire1a spire2 unc119a1 vgll4a zfyve26

GO term: cytoskeleton-dependent cytokinesis
A cytokinesis that involves the function of a set of proteins that are part of the microfilament or microtubule cytoskeleton.
Identifier: GO:0061640
Parent terms: is a cytokinesis
Child terms with annotated genes: mitotic cytokinesis (30); assembly of actomyosin apparatus involved in cytokinesis (4); meiotic cytokinesis (2); cleavage furrow formation (8); actomyosin contractile ring organization (5)
